Gene set: mir605
Organism: Homo sapiens
Source: Harmonizome dataset GeneRIF Biological Term Annotations
Set type: biological term
Association: gene-biological term associations from literature-supported statements describing functions of genes
Measurement: association by literature curation
microRNA 605. microRNAs (miRNAs) are short (20-24 nt) non-coding RNAs that are involved in post-transcriptional regulation of gene expression in multicellular organisms by affecting both the stability and translation of mRNAs. miRNAs are transcribed by RNA polymerase II as part of capped and polyadenylated primary transcripts (pri-miRNAs) that can be either protein-coding or non-coding. The primary transcript is cleaved by the Drosha ribonuclease III enzyme to produce an approximately 70-nt stem-loop precursor miRNA (pre-miRNA), which is further cleaved by the cytoplasmic Dicer ribonuclease to generate the mature miRNA and antisense miRNA star (miRNA*) products. The mature miRNA is incorporated into a RNA-induced silencing complex (RISC), which recognizes target mRNAs through imperfect base pairing with the miRNA and most commonly results in translational inhibition or destabilization of the target mRNA. The RefSeq represents the predicted microRNA stem-loop. [provided by RefSeq, Sep 2009] (NCBI Entrez Gene Database, 693190)

Genes (3):
MIR605, PSMD10, MIR149
